# D-xylose catabolic process

Organism: Aspergillus nidulans FGSC A4
Source: Gene Ontology annotations
Aspect: biological process
Evidence codes: IBA biological aspect of ancestor; IEA electronic annotation

The chemical reactions and pathways resulting in the breakdown of D-xylose, a naturally occurring plant polysaccharide.

Genes annotated directly (4):
- ANIA_05123 (Gfo/Idh/MocA family protein): involved in, IBA
- gcy1 (putative glycerol dehydrogenase Gcy1): involved in, IEA
- xyrA: involved in, IEA
- ANIA_00036 (Gfo/Idh/MocA family protein): involved in, IBA

Identifier: GO:0042843
Synonyms: D-xylose breakdown; D-xylose catabolism; D-xylose degradation
Parent terms: is a pentose catabolic process; is a D-xylose metabolic process
